Organism: Mus musculus
Source: Mouse Genome Informatics, Mammalian Phenotype annotations of single-gene genotypes

Genes whose perturbation gives this phenotype (6):
- Atp1a3 (ATPase, Na+/K+ transporting, alpha 3 polypeptide): Atp1a3<Myk>/Atp1a3<+> PMID:22025725
- L2hgdh (L-2-hydroxyglutarate dehydrogenase): L2hgdh<Gt(DC0625)Wtsi>/L2hgdh<Gt(DC0625)Wtsi> PMID:25763823
- Psap (prosaposin): Psap<tm2Suz>/Psap<tm2Suz> PMID:23446636; Psap<tm4.1Ggb>/Psap<tm4.1Ggb> PMID:23446636
- Slc12a5 (solute carrier family 12, member 5): Slc12a5<tm1Hsav>/Slc12a5<tm2Hsav> PMID:15813942
- Taok2 (TAO kinase 2): Taok2<tm1.2Dkap>/Taok2<tm1.2Dkap> PMID:22883308
- Thrb (thyroid hormone receptor beta): Thrb<tm1.1Syc>/Thrb<tm1.1Syc> PMID:15983791; Thrb<tm1.1Syc>/Thrb<+> PMID:15983791

Further genes annotated to more specific terms (17):
Arhgap32 Auts2 Ccdc88a Cers6 Chrnb2 Dlgap4 Dtnbp1 Gpr88 Hnrnph2 Hprt1 Il33 Lamp5 Myt1l Nat8l Scn1a Shank3 Tbr1

Phenotype: abnormal habituation
anomaly in the process in which there is a progressive decline of behavioral response probability with a repetitive stimulus
Identifier: MP:0011617
Parent terms: is a abnormal nonassociative learning
Child terms with annotated genes: abnormal habituation to a new environment (14); abnormal habituation to a novel object (1); abnormal habituation to a novel odor (3)
